Organism: Gallus gallus
Source: Gene Ontology annotations
Aspect: molecular function
Evidence codes: IEA electronic annotation

Genes annotated directly (1):
- PACC1: enables, IEA

GO term: pH-gated chloride channel activity
A gated channel activity that enables the transmembrane transfer of a chloride ion by a channel that opens in response to a change in pH.
Identifier: GO:0061797
Parent terms: is a chloride channel activity; is a ligand-gated monoatomic anion channel activity; is a pH-gated monoatomic ion channel activity
